TEAD2 (TEA domain transcription factor 2)
Homo sapiens, ChEA3, ARCHS4 co-expression library

Content: the 300 genes whose expression follows the factor's most closely across public RNA-seq samples

Co-expressed genes (300):
LIN28A, RCOR2, IGF2BP1, SEPHS1, PODXL, TRIM71, EPHB4, FZD7, RCC2, SALL2, SERPINH1, VRTN, GPC4, CLDN6, PTK7, NT5DC2, CBX2, NACC1, FGFR1, ZSCAN10, DNMT3B, IGF2BP3, ADAMTS7, TRIM28, PHC1,
DBN1, ABL1, SMO, CECR2, CARM1, LMNB2, ADGRL2, LLGL1, COL18A1, SMARCC1, FBN3, MFGE8, ILF3, HMGA1, FSCN1, TCF3, MEX3D, IPO5, LRRN1, HNRNPA1, MYH10, JPT2, RBPMS2, SELENON, TUBB,
DAG1, TENT5B, LAPTM4B, POU5F1, SFRP1, FRAS1, FBXL19, KDM1A, PLCG1, COL26A1, PXDN, LZTS2, GPR176, LRRK1, CYP2S1, TCF7L1, CNOT12, HNRNPAB, FKBP10, SEMA6A, NECTIN2, C13orf42, PKDCC, MARCKSL1, CDC42BPB,
AHCY, PRMT1, SLC7A3, NOTCH3, GANAB, PCDH1, PTMS, CTNNA1, SLC16A1, PTPRS, TRAF7, LOC102724560, HES3, HNRNPL, NONO, GLI2, TEAD3, WWC2, CBX1, GTF3C1, FZD2, CACHD1, ZNF219, CHD4, MDK,
CD24, HHLA1, PLCB3, SSRP1, HMGB3, PAICS, LAMC1, PRRC2A, UBFD1, PTPRF, ZC3H7B, NES, RBM15B, PHC1P1, MTA1, ZIC3, KIF26A, SEPTIN10, TRAF4, GOLGA2P7, SAE1, PBX2, RAD23B, LMNB1, UBA1,
CD276, STRN4, EEF2, U2AF2, EPHA1, ACLY, SMARCD1, VANGL2, HYOU1, TBC1D16, NXN, KHDRBS1, SINHCAF, ERF, RRAS2, FERMT2, HDGF, ZNF532, CDH24, BCAR1, CACNA1H, SMARCA4, SIX5, NYNRIN, AIF1L,
TSPAN9, MFAP2, LAMB1, ACIN1, IGF2BP2, KIFC1, COL4A5, NLGN2, KIRREL1, MDFI, KPNB1, EIF4G1, USP44, HNRNPUL1, PRR12, MLEC, SH3BP4, SALL4, SALL1, CLIC4, NFE2L1, HNRNPA0, NUCKS1, COL4A2, B4GALT2,
SERBP1, PTPA, LARP1, KDELR1, CAD, CNMD, GTF2I, IPO7, XRCC5, DAB2IP, SHC1, HIP1, NDST1, SPRY4, PRKCSH, DOCK1, NASP, CKAP4, PRRC2B, VCL, HDLBP, PELP1, CDC25A, FSTL1, L1TD1,
SCRIB, IGSF3, LAMB2, FOXM1, SREBF2, LIN28B, SYNGAP1, BCL9, PLXNA1, DCHS1, EIF3C, ICMT, XPO1, NR2F6, HMGA2, ADAMTS19, PRDM14, PARP1, NME4, IGDCC3, ITGB5, AMOTL2, GJA1, SEMA3F, NIPSNAP1,
CRIPTO, ARMCX2, ZFP42, TKT, HNRNPA3, CDK16, EHMT2, RAI14, BAG6, PCGF2, JARID2, ZIC5, CTNND1, CKAP5, LGR4, QSER1, N4BP3, GLDC, FUS, FGD1, HNRNPD, B4GALNT4, PHGDH, ZMYM3, DDB1,
USP5, ARID3B, CARHSP1, RCN1, NFATC4, ANOS1, PPP1R14B, VARS1, DAZAP1, ABHD12B, TEAD4, YBX1, CHAF1A, GCN1, SEPTIN2, NLGN4X, PABPN1, VAT1, EEF1A1, TRIP6, LSM14B, SFRP2, EXTL3, HCFC1, SORBS3,
ROR1, PFAS, GATAD2A, ZNF423, SH3GL1, PYCR1, BUB1B, AJUBA, ARHGAP35, NUP205, SLC39A1, TTYH3, OBSL1, YES1, HS6ST1, PAWR, IL17RD, SOX2, KCTD15, FLNA, UNC119B, CGNL1, SMG5, ZBTB12, NEO1
